microRNA set: Pancreatic carcinoma
Species: Homo sapiens
Database: miEAA, MNDR precursor

microRNAs (6):
hsa-mir-127, hsa-mir-132, hsa-mir-301b, hsa-mir-375, hsa-mir-7-1, hsa-mir-940
